Organism: Homo sapiens
Source: DGIdb

Targets (9):
- FDPS (farnesyl diphosphate synthase): TTD
- NF1 (neurofibromin 1): CGI
- PTEN (phosphatase and tensin homolog): JAX-CKB
- FNTB (farnesyltransferase, CAAX box, subunit beta): inhibitor; ChEMBL, GuideToPharmacology, TdgClinicalTrial
- HRAS (HRas proto-oncogene, GTPase): CGI, JAX-CKB, OncoKB
- PIK3CA (phosphatidylinositol-4,5-bisphosphate 3-kinase catalytic subunit alpha): JAX-CKB
- CDKN1A (cyclin dependent kinase inhibitor 1A): NCI
- FNTA (farnesyltransferase, CAAX box, subunit alpha): inhibitor, other/unknown; ChEMBL, MyCancerGenome, TdgClinicalTrial
- ERBB2 (erb-b2 receptor tyrosine kinase 2): NCI

Compound: TIPIFARNIB
